Gene set: lipid catabolic process
Species: Homo sapiens
Database: Harmonizome dataset GO Biological Process Annotations 2015
Description: The chemical reactions and pathways resulting in the breakdown of lipids, compounds soluble in an organic solvent but not, or sparingly, in an aqueous solvent. (Gene Ontology, GO_0016042)
Link: http://amigo.geneontology.org/amigo/term/GO:0016042
Set type: biological process

Genes (227):
ABCD1, ABCD2, ABCD3, ABHD12, ABHD4, ABHD5, ABHD6, ACAA1, ACAD11, ACADL, ACADM, ACADS, ACADVL, ACER1, ACOD1, ACOT7, ACOT8, ACOX1, ACOX2, ACOX3, ACOXL, ADIPOQ, ADORA1, AKR1B10, AKR1C3,
AKR1D1, AMACR, ANGPTL3, APOA2, APOA5, APOB, APOC2, APOC3, APOE, ASPG, BCO2, BDH2, BSCL2, CLPS, CLPSL1, CLPSL2, CPS1, CPT1A, CPT1B, CPT1C, CPT2, CRAT, CROT, CYP1A2, CYP1B1,
CYP24A1, CYP26A1, CYP26B1, CYP26C1, CYP27B1, CYP39A1, CYP3A4, CYP46A1, CYP4A11, CYP4F12, CYP4F2, CYP4F3, CYP7A1, DAGLA, DAGLB, DDHD1, DDHD2, DECR1, ECH1, ECHS1, ECI1, EHHADH, ENPP2, ENPP6, ENPP7,
ETFDH, FAAH, FABP4, FGF23, GALC, GBA1, GBA2, GBA3, GLA, GM2A, HACL1, HADH, HADHA, HADHB, HAO1, HEXB, HSD17B11, HSD17B14, HSD17B4, HSD17B6, IAH1, INPP5F, IRS1, LEP, LIPA,
LIPC, LIPE, LIPF, LIPG, LIPH, LIPI, LIPJ, LIPK, LIPM, LIPN, LPIN1, LPIN2, LPIN3, LPL, LRCOL1, MCEE, MGLL, MMAA, MMUT, MT3, NAGA, NAPEPLD, NCEH1, NEU1, NEU2,
NEU3, NEU4, OC90, PAFAH1B1, PAFAH1B2, PAFAH1B3, PAFAH2, PCCA, PCCB, PEX13, PEX2, PEX7, PHYH, PLA1A, PLA2G10, PLA2G12A, PLA2G12B, PLA2G15, PLA2G1B, PLA2G2A, PLA2G2D, PLA2G2E, PLA2G2F, PLA2G3, PLA2G4A,
PLA2G4C, PLA2G4D, PLA2G4E, PLA2G4F, PLA2G5, PLA2G6, PLA2G7, PLAAT2, PLAAT3, PLAAT4, PLB1, PLBD1, PLBD2, PLCB1, PLCB2, PLCB3, PLCB4, PLCD1, PLCD3, PLCD4, PLCE1, PLCG1, PLCG2, PLCH1, PLCH2,
PLCXD2, PLCXD3, PLCZ1, PLD1, PLD2, PLD3, PLD4, PLD6, PLIN1, PNLIP, PNLIPRP2, PNLIPRP3, PNPLA1, PNPLA2, PNPLA3, PNPLA4, PNPLA5, PNPLA6, PNPLA8, PPARD, PPP1CA, PPP1CB, PPP1CC, PPT1, PRDX6,
PRKACA, PRKACB, PRKACG, PROCA1, SCARB1, SCARF1, SCP2, SESN2, SGPL1, SIRT2, SLC25A17, SLC27A2, SLC27A4, SMPD1, SMPD3, SMPD4, SMPDL3A, SMPDL3B, SNX17, SPHK1, SRD5A2, SRD5A3, STS, SULT2A1, TRERF1,
UGT2B4, YWHAH
